Factor: NUP153 (nucleoporin 153)
Species: Homo sapiens
Database: ChIP-Atlas target genes
Method: ChIP-seq peaks within 1 kb of the transcription start site, averaged over public experiments; at most 1,000 genes are listed

Genes ranked by mean peak score (18):
- MTRNR2L2 (MT-RNR2 like 2 (pseudogene))
- MTRNR2L8 (MT-RNR2 like 8 (pseudogene))
- RGPD2 (RANBP2 like and GRIP domain containing 2)
- RGPD1 (RANBP2 like and GRIP domain containing 1)
- PRAME (PRAME nuclear receptor transcriptional regulator)
- GBA1 (glucosylceramidase beta 1)
- CRKL (CRK like proto-oncogene, adaptor protein)
- VILL (villin like)
- SSBP1 (single stranded DNA binding protein 1)
- SLC35E2A (solute carrier family 35 member E2A (pseudogene))
- RPL27 (ribosomal protein L27)
- TMEM52 (transmembrane protein 52)
- SPATC1L (spermatogenesis and centriole associated 1 like)
- PAXBP1 (PAX3 and PAX7 binding protein 1)
- KDSR (3-ketodihydrosphingosine reductase)
- PAFAH2 (platelet activating factor acetylhydrolase 2)
- TSSC4 (tumor suppressing subtransferable candidate 4)
- SNX15 (sorting nexin 15)
